# TG(20:0/20:2n6/20:0)

Organism: Homo sapiens
Source: Harmonizome dataset HMDB Metabolites of Enzymes
Set type: metabolite
Association: protein-metabolite associations by manual literature curation
Measurement: association by literature curation

Genes (34):
- APOA1 (apolipoprotein A1)
- APOA4 (apolipoprotein A4)
- APOA5 (apolipoprotein A5)
- APOB (apolipoprotein B)
- APOC3 (apolipoprotein C3)
- APOE (apolipoprotein E)
- CD36 (CD36 molecule (CD36 blood group))
- CEL (carboxyl ester lipase)
- CES1 (carboxylesterase 1)
- CETP (cholesteryl ester transfer protein)
- CPT1A (carnitine palmitoyltransferase 1A)
- CPT1B (carnitine palmitoyltransferase 1B)
- CPT2 (carnitine palmitoyltransferase 2)
- DGAT1 (diacylglycerol O-acyltransferase 1)
- DGAT2 (diacylglycerol O-acyltransferase 2)
- LIPA (lipase A, lysosomal acid type)
- LIPC (lipase C, hepatic type)
- LIPE (lipase E, hormone sensitive type)
- LIPF (lipase F, gastric type)
- LIPG (lipase G, endothelial type)
- LPL (lipoprotein lipase)
- MGLL (monoglyceride lipase)
- MOGAT1 (monoacylglycerol O-acyltransferase 1)
- MOGAT2 (monoacylglycerol O-acyltransferase 2)
- MOGAT3 (monoacylglycerol O-acyltransferase 3)
- MTTP (microsomal triglyceride transfer protein)
- P4HB (prolyl 4-hydroxylase subunit beta)
- PLB1 (phospholipase B1)
- PNLIP (pancreatic lipase)
- PNLIPRP1 (pancreatic lipase related protein 1)
- PNLIPRP2 (pancreatic lipase related protein 2 (gene/pseudogene))
- PNPLA3 (patatin like domain 3, 1-acylglycerol-3-phosphate O-acyltransferase)
- PNPLA4 (patatin like domain 4, phospholipase and triacylglycerol lipase)
- SLC27A1 (solute carrier family 27 member 1)

Link: http://www.hmdb.ca/metabolites/HMDB45919
